mitotic cohesin complex
Saccharomyces cerevisiae S288C, Gene Ontology annotations

A cohesin complex that mediates sister chromatid cohesion during mitosis; has a subunit composition distinct from that of the meiotic cohesin complex.

Identifier: GO:0030892
Parent terms: is a cohesin complex
Aspect: cellular component
Evidence codes: IBA biological aspect of ancestor; IDA direct assay; NAS non-traceable author statement

Genes annotated directly (4):
- IRR1 (cohesin subunit IRR1): part of, NAS PMID:11983169; IDA PMID:9990856
- MCD1 (kleisin alpha): part of, NAS PMID:11983169; IDA PMID:9990856; IBA
- SMC1 (cohesin subunit SMC1): part of, NAS PMID:11983169; IDA PMID:9990856
- SMC3 (cohesin subunit SMC3): part of, NAS PMID:11983169; IDA PMID:9990856; IBA
